Organism: Macaca mulatta
Source: Gene Ontology annotations
Aspect: biological process
Evidence codes: IEA electronic annotation; ISS sequence or structural similarity

Genes annotated directly (2):
- AGER (advanced glycosylation end-product specific receptor): involved in, IEA
- RIPK3 (receptor interacting serine/threonine kinase 3): involved in, ISS

Further genes annotated to more specific terms (42):
A0A5F8A6E2, MAMU-E, CD1B, CD1A, IL12A, LOC100426197, LOC694600, LOC106995452, H9H2Y6, MAMU-DRA, CYRIB, CD1E, AZGP1, PVR, A0A5F8AGU7, MAMU-A3, STX7, H9H333, LOC714190, KLRC1, IL23A, LOC694341, KLRD1, IL12B, NCKAP1L,
PTPRC, LOC694466, SLC22A13, LOC694372, LILRB1, LOC106998081, A0A5F7Z919, CD1D, CD1C, LOC694076, LOC719702, LOC720132, MAMU-F, LOC694135, MR1, FADD, NECTIN2

GO term: regulation of T cell mediated cytotoxicity
Any process that modulates the frequency, rate, or extent of T cell mediated cytotoxicity.
Identifier: GO:0001914
Synonyms: regulation of T cell mediated apoptosis; regulation of T cell mediated cell death; regulation of T cell mediated cell killing; regulation of T lymphocyte mediated cytotoxicity; regulation of T-cell mediated apoptosis; regulation of T-cell mediated cell death
Parent terms: is a regulation of leukocyte mediated cytotoxicity; is a regulation of T cell mediated immunity
Regulates: regulates T cell mediated cytotoxicity
Child terms with annotated genes: negative regulation of T cell mediated cytotoxicity (5); positive regulation of T cell mediated cytotoxicity (37); regulation of T cell mediated cytotoxicity directed against tumor cell target (2); regulation of cytotoxic T cell degranulation (1)
